Set: spta1
Organism: Homo sapiens
Source: Harmonizome dataset GeneRIF Biological Term Annotations
Set type: biological term
Association: gene-biological term associations from literature-supported statements describing functions of genes
Measurement: association by literature curation
spectrin, alpha, erythrocytic 1. Spectrin is an actin crosslinking and molecular scaffold protein that links the plasma membrane to the actin cytoskeleton, and functions in the determination of cell shape, arrangement of transmembrane proteins, and organization of organelles. It is a tetramer made up of alpha-beta dimers linked in a head-to-head arrangement. This gene is one member of a family of alpha-spectrin genes. The encoded protein is primarily composed of 22 spectrin repeats which are involved in dimer formation. It forms weaker tetramer interactions than non-erythrocytic alpha spectrin, which may increase the plasma membrane elasticity and deformability of red blood cells. Mutations in this gene result in a variety of hereditary red blood cell disorders, including elliptocytosis type 2, pyropoikilocytosis, and spherocytic hemolytic anemia. [provided by RefSeq, Jul 2008] (NCBI Entrez Gene Database, 6708)

Genes (4):
- TAF3 (TATA-box binding protein associated factor 3)
- SPTAN1 (spectrin alpha, non-erythrocytic 1)
- SPTA1 (spectrin alpha, erythrocytic 1)
- SPTB (spectrin beta, erythrocytic)
